Organism: Mus musculus
Source: MSigDB 2026.2.Mm, Mammalian Phenotype Ontology

Members (8):
Hoxa2 Tshz1 Eya1 Dlx5 Gas1 Msx1 Gsc Prrx1

Gene set: MP_ABNORMAL_MALLEUS_PROCESSUS_BREVIS_MORPHOLOGY
any structural anomaly of the projection extending from the base of the manubrium of the malleus which contacts the upper part of the tympanic membrane where the tympanic cavity makes a deep pocket (epitympanic pocket) surrounding the cartilaginous nodule
Exact source: MP:0010324
